Organism: Homo sapiens
Source: Harmonizome dataset CCLE Cell Line Gene Mutation Profiles
Set type: cell line
Association: gene-cell line associations by mutation of gene in cell line
Measurement: gene mutation by hybrid capture sequencing

Genes (77):
- AAK1 (AP2 associated kinase 1)
- ADAM17 (ADAM metallopeptidase domain 17)
- ADAM28 (ADAM metallopeptidase domain 28)
- ADGRG4 (adhesion G protein-coupled receptor G4)
- AKAP12 (A-kinase anchoring protein 12)
- ARHGEF12 (Rho guanine nucleotide exchange factor 12)
- ASPH (aspartate beta-hydroxylase)
- BTG1 (BTG anti-proliferation factor 1)
- CDK11B (cyclin dependent kinase 11B)
- CDK18 (cyclin dependent kinase 18)
- CEP43 (centrosomal protein 43)
- CLTCL1 (clathrin heavy chain like 1)
- CNTN6 (contactin 6)
- CREB3L2 (cAMP responsive element binding protein 3 like 2)
- CXCL12 (C-X-C motif chemokine ligand 12)
- DDR2 (discoidin domain receptor tyrosine kinase 2)
- DVL1 (dishevelled segment polarity protein 1)
- ECM1 (extracellular matrix protein 1)
- EDN1 (endothelin 1)
- EP300 (EP300 lysine acetyltransferase)
- EPHA6 (EPH receptor A6)
- ERCC4 (ERCC excision repair 4, endonuclease catalytic subunit)
- FGFR2 (fibroblast growth factor receptor 2)
- FLI1 (Fli-1 proto-oncogene, ETS transcription factor)
- FLT4 (fms related receptor tyrosine kinase 4)
- FN1 (fibronectin 1)
- GRIA3 (glutamate ionotropic receptor AMPA type subunit 3)
- GSDME (gasdermin E)
- GUCY2C (guanylate cyclase 2C)
- HDAC2 (histone deacetylase 2)
- HIF1A (hypoxia inducible factor 1 subunit alpha)
- HIPK4 (homeodomain interacting protein kinase 4)
- HNF1A (HNF1 homeobox A)
- ILK (integrin linked kinase)
- ITPR2 (inositol 1,4,5-trisphosphate receptor type 2)
- JUN (Jun proto-oncogene, AP-1 transcription factor subunit)
- KLK7 (kallikrein related peptidase 7)
- LIFR (LIF receptor subunit alpha)
- MAML3 (mastermind like transcriptional coactivator 3)
- MAP3K1 (mitogen-activated protein kinase kinase kinase 1)
- MAP3K14 (mitogen-activated protein kinase kinase kinase 14)
- MAP3K8 (mitogen-activated protein kinase kinase kinase 8)
- MAPKAPK3 (MAPK activated protein kinase 3)
- MYLK (myosin light chain kinase)
- MYO3B (myosin IIIB)
- NACA (nascent polypeptide associated complex subunit alpha)
- NCAM1 (neural cell adhesion molecule 1)
- NCOA3 (nuclear receptor coactivator 3)
- NEK3 (NIMA related kinase 3)
- NF1 (neurofibromin 1)
- NPR1 (natriuretic peptide receptor 1)
- NR1H2 (nuclear receptor subfamily 1 group H member 2)
- PAX3 (paired box 3)
- PDGFRA (platelet derived growth factor receptor alpha)
- PGR (progesterone receptor)
- PIK3C2G (phosphatidylinositol-4-phosphate 3-kinase catalytic subunit type 2 gamma)
- POMK (protein O-mannose kinase)
- PRKAR1A (protein kinase cAMP-dependent type I regulatory subunit alpha)
- PRKCA (protein kinase C alpha)
- PRKDC (protein kinase, DNA-activated, catalytic subunit)
- PRKG1 (protein kinase cGMP-dependent 1)
- PSIP1 (PC4 and SRSF1 interacting protein 1)
- RASGRF1 (Ras protein specific guanine nucleotide releasing factor 1)
- RASGRF2 (Ras protein specific guanine nucleotide releasing factor 2)
- RBPJ (recombination signal binding protein for immunoglobulin kappa J region)
- RECQL4 (RecQ like helicase 4)
- RPN1 (ribophorin I)
- RPS6KA5 (ribosomal protein S6 kinase A5)
- RPS6KL1 (ribosomal protein S6 kinase like 1)
- SORL1 (sortilin related receptor 1)
- SPTAN1 (spectrin alpha, non-erythrocytic 1)
- TLK1 (tousled like kinase 1)
- TNN (tenascin N)
- TP63 (tumor protein p63)
- TTN (titin)
- UNC13C (unc-13 homolog C)
- VEGFC (vascular endothelial growth factor C)

Set: ML1
Human acute myeloblastic leukaemia cell line from human peripheral blood. Morphology: Myoblast. (BRENDA Tissue and Enzyme Source Ontology, BTO_0001884)
